Organism: Drosophila melanogaster
Source: UniBind robust binding sites
Method: ChIP-seq peaks with a well-placed motif match, within 500 bases of a transcription start site

Genes with a site, most supported first (701):
Hsp83 Mur11Da Pgk Rtnl1 1731{}5629 lncRNA:CR43857 Sirt1 DnaJ-H CG1416 Marf1 X{}1629 gypsy12{}2213 vimar CG17002 CG30156 asRNA:CR45108 CCT8 eEF1alpha1 128up CG43191 CCT5 CtsL1 Rpn13 Hsc70-5 Sesn
CG46429 Herc4 Ubi-p63E DnaJ-1 CG10077 CG9948 Hsp22 Hsp26 Hsp23 Hsp27 CG11267 stv CG7945 CG9705 mus302 nudC Eip75B mtd PEK CG11035 unc-45 CR18228 1360{}2276 CG8036 p
Calr SpdS Droj2 Bin1 sra CCT3 INE-1{}5822 CG33111 eIF4G2 Pisd Cnx99A ATPsynC mir-4949 FBtr0309655_df_nrg FBtr0309656_df_nrg Usp30 CG16721 e(r) Hsp60A Hers INE-1{}1749 Idefix{}2519 I{}279 NLaz Gr22e
lncRNA:CR44075 CG42658 tRNA:Tyr-GTA-1-3 toc CG3246 lncRNA:CR44058 lncRNA:CR45720 BG642163 CG15628 vri CG18266 lncRNA:CR44821 TrissinR bchs psd Trmt6 Gr28b CG14537 CR43100 witty CG13390 CG17294 Acp29AB CG42820 tRNA:Phe-GAA-1-3
CG31883 Fkbp59 snoRNA:Me18S-G1620 snoRNA:U14:30Eb snoRNA:U14:30Ea CG5056 ppk10 CG43725 Ca-beta CG43167 lncRNA:CR44497 CG6770 lncRNA:CR44589 Pih1D1 MRP CG5122 asRNA:CR44083 mir-2489 FBtr0304220_df_nrg FBtr0472828_df_nrg Send2 lncRNA:CR45726 CIAPIN1 TfIIS stc
Or35a Mhc CG17928 Doc4{}2475 F{}3336 Doc{}3337 Doc3{}3369 mib2 brat CG17544 X{}411 X{}3984 RanGAP CG9338 jockey{}477 CG9259 INE-1{}4140 INE-1{}4141 1360{}4176 gtwin{}4832 gypsy4{}4870 gypsy6{}4871 lncRNA:CR43144 invader1{}4851 INE-1{}4908
INE-1{}2274 INE-1{}5605 gypsy8{}2095 INE-1{}6140 gypsy4{}2661 baggins{}2597 HMS-Beagle2{}3097 RpL5 1360{}6316 RR49755 gtwin{}2812 rooA{}5181 springer{}609 d4 INE-1{}4249 Fw2{}5038 INE-1{}5107 INE-1{}5656 1360{}5680 INE-1{}5758 INE-1{}5760 lncRNA:CR44126 Ptr NOF{}724 Spn42De
CG30385 CG46385 nito INE-1{}3124 mir-280 FBtr0304435_df_nrg S{}778 412{}3557 CG30350 lncRNA:CR44273 Orc6 INE-1{}3646 TER94 Or46a CG12898 Prx6b lncRNA:CR45319 Mppe pds5 asRNA:CR45141 CG33137 CG6191 fand CG45088 Obp50e
CG30197 Cyp6a8 Sfp51E asRNA:CR44370 SRPK CG42662 CG46433 CG30095 Parp16 CG33458 Syn2 lncRNA:CR43650 Dark CG30460 CG17287 CG12699 insb CG14488 CG30110 Muc55B pAbp snoRNA:Psi18S-1347b snoRNA:Psi18S-1347a snoRNA:Psi18S-1347c lncRNA:CR44421
edl MFS14 tn CG15115 cora CG15125 lncRNA:CR45229 lncRNA:CR46534 lncRNA:CR44642 MED8 tRNA:Trp-CCA-1-1 Isha hng1 CG11170 Ugt317A1 Ice1 Eglp3 l(2)efl CG2812 Orcokinin Stoml2 CG3829 INE-1{}3456 Pdk1 Tudor-SN
mRpL17 CG15878 roo{}911 CG16984 lncRNA:CR43626 armi ppk27 Faa CG32241 CG13713 spo lncRNA:CR45415 Srp9 CG8042 CG42590 Gr66a BI-1 GstO3 rhea Cdc6 CG6511 CG32022 Tsp66E mfr mRpL12
CG5653 Argk1 Ciz1 iPLA2-VIA Taf2 mir-276b FBtr0304226_df_nrg FBtr0304227_df_nrg Duba CG6928 ssp gypsy12{}5130 Rt1a{}5155 CG10973 CR46461 Or69a CG17300 lncRNA:CR45749 SNCF CG14111 Abp1 CG43184 CG13481 Gbs-70E Dnaaf6
CG13476 CG43678 CG18649 CG43680 CG13457 Best3 obst-H CG42716 CG13055 CG34247 Nplp3 lncRNA:CR44563 CG7692 lncRNA:CR44565 CG34250 CG13733 qjt S{}1026 asRNA:CR45175 CR43086 INE-1{}4508 1360{}1032 CG5290 geko Cyp12c1
Dic4 nkd INE-1{}5185 INE-1{}5187 INE-1{}5188 CG7017 mdg3{}1060 INE-1{}5842 CG33285 chb AsnS TfAP-2 lncRNA:CR45961 INE-1{}2613 snoRNA:Me28S-G764 Mes2 INE-1{}3196 INE-1{}3989 Cr1a{}1176 S2{}1172 BS3{}5880 invader3{}1782 gypsy12{}1832 INE-1{}5777 1360{}4149
F{}4612 Cr1a{}2420 gypsy8{}2961 gypsy11{}2984 CR43170 FB{}6516 S{}RR45929 1360{}3728 hopper2{}4567 INE-1{}5056 CG2182 asRNA:CR44093 CG2082 pogo{}1225 Obp83cd BS{}1233 CG1138 lncRNA:CR43302 mtg Sgt1 asRNA:CR44020 lncRNA:osk CAHbeta Aduk by
CG8312 Fst nmdyn-D7 dmt CG16904 CG34302 mir-34 FBtr0304500_df_nrg FBtr0472729_df_nrg CG12814 mir-4944 FBtr0309664_df_nrg FBtr0309665_df_nrg CG6465 pug CG14683 CG46459 FBgn0266446 FBgn0266448 FBgn0266451 CG4511 lncRNA:CR45577 I-t CG14731 Hsp70Ab
S{}1293 GCC185 GstD10 lncRNA:CR46015 GstD7 Hsp70Ba Dm88{}lncRNA:alphagamma-element:CR32865[1311] invader1{}1658 lncRNA:CR43848 CG9926 Kif19A Hsc70-4 CG6118 AOX1 CG31294 Uros2 lncRNA:CR45643 mRpS33 Arl6IP1 CG18213 CG17283 INE-1{}4826 PGS1 gwl EndoA
CG7333 ClpX CG17190 CG4836 PIG-L psidin FBtr0304199_df_nrg FBtr0304200_df_nrg Rlip SNF4Agamma CG3301 lncRNA:Hsromega CG31176 CG31431 Gld2 CG7069 wake p53 AP-1sigma Epp CG5986 Hsp68 CG33342 CG10845 tnc
fd96Cb Sil1 CG11891 jigr1 CG5913 E(spl)m4-BFM Sld5 CG14543 lncRNA:CR44320 lncRNA:CR42765 CG6403 CG6295 roo{}1430 CG5815 CG5646 mil larp asRNA:CR46104 CG7567 pogo{}1454 sima RpS7 snoRNA:Psi28S-2626 snoRNA:Psi18S-1377a mir-4908
FBtr0309609_df_nrg CAH16 Gcn2 Ugt35D1 CG1971 RpS3A INE-1{}6116 INE-1{}6119 1360{}1577 INE-1{}1953 INE-1{}5389 jockey{}ey[6115] INE-1{}2751 INE-1{}3981 INE-1{}5265 INE-1{}5276 Cdc45 Rpp21 asRNA:CR43637 Grp170 dnc tyf Proc-R Ubi-p5E lncRNA:CR45530
CG12219 ogre Cph CG1677 lncRNA:CR44357 Ir7a Gclc Trxr1 Rbm13 CG32706 CCT2 Zpr1 CG44532 CG9686 CG9689 CG32681 CG15203 lncRNA:CR45614 Pa1 dlg1 Amun inaF-B Hsc70-3 cac Prx2
Yp3 lncRNA:CR44658 mRNA-cap NetB CG5662 CG5877 Cyp1 SMC3 Ubc7 RpS19a Rok CG33252 Q{}4224 wupA upd3 lncRNA:CR45627 CG7889 INE-1{}5590 INE-1{}5592 INE-1{}5593 CG14200 gypsy12{}5668 Ubqn INE-1{}5677 1360{}4919
gtwin{}230 INE-1{}2004 G2{}241 INE-1{}2470 INE-1{}3820 U2af38 Stip1 CG3407 lncRNA:CR44743 Pfas mir-966 FBtr0304482_df_nrg FBtr0472778_df_nrg lncRNA:CR46210 CG17292 CYLD INE-1{}6201 dpr2 Fam92 Ivk{}2254 lace CG3793 beat-Ia Ugt301D1 ref(2)P
asRNA:CR44981 CG33509 INE-1{}4739 INE-1{}2271 Rt1b{}605 CG3107 INE-1{}2068 Debcl lncRNA:CR44170 sax Nop17l lncRNA:CR44274 Rab32 tou snoRNA:Me28S-A1322 CG8854 Galphaq CG45086 FBgn0265185 FBgn0265186 Tc1{}826 snoRNA:Me28S-C3227b snoRNA:Me28S-C3227a snoRNA:Me18S-C1366 Uhg5
Cyp317a1 Trpm Diap2 bug snoRNA:Dek-a CG6665 veil snoRNA:Or-aca4 tRNA:Glu-TTC-1-5 snoRNA:185 exu galla-1 Xbp1 CG42260 cGlr2 CG30428 INE-1{}3461 CG13896 CG12084 CG13926 ABCB7 CG33230 CG9018 ACXD CG42494
CG14990 ImpL2 Dnah3 Idh Tc1-2{}6250 lncRNA:CR44526 GlcAT-P TfIIEalpha Hsp110 Reck PDCD-5 MED10 Agpat4 mbf1 rogdi CG5577 Ugt316A1 Sfxn2 lncRNA:CR45677 Eip78C 1360{}1718 INE-1{}2165 mael 297{}6500 CG10286
bcd lncRNA:TS14 INE-1{}1764 CG2993 sgll wtrw Taf7 EMC1 CG31406 Men lncRNA:CR34044 spn-E ND-23 mtSSB CG31279 tRNA:Thr-AGT-1-4 Sur-8 tRNA:Val-CAC-1-1 fray ort Apc2 danr lncRNA:CR46098 lobo Ald1
asRNA:CR44321 ro T48 Trc8 CG31038 tmod CycG Med salt mod INE-1{}3997 CG3191 Pdha snoRNA:Psi28S-3342 412{}63 pogo{}65 wisp mew lncRNA:CR32636 htk INE-1{}4976 Rab35 Phf7 INE-1{}3130 INE-1{}3290
1360{}3688

Transcription factor: Hsf (Heat shock factor)
